GO term: regulation of protein phosphorylation
Species: Candidozyma auris
Database: Gene Ontology annotations
Description: Any process that modulates the frequency, rate or extent of addition of phosphate groups into an amino acid in a protein.
Identifier: GO:0001932
Synonyms: regulation of protein amino acid phosphorylation
Parent terms: is a regulation of protein modification process; is a regulation of phosphorylation
Regulates: regulates protein phosphorylation
Child terms with annotated genes: regulation of protein kinase activity (11)
Aspect: biological process
Evidence codes: IEA electronic annotation

Genes annotated directly (2):
- BCY1 (cAMP-dependent protein kinase regulatory subunit BCY1): acts upstream of or within, IEA
- CJI97_002874: acts upstream of or within, IEA

Further genes annotated to more specific terms (11):
B9J08_003390, B9J08_000029, B9J08_002220, B9J08_002614, CJI97_000036, CJI97_003465, B9J08_001126, B9J08_002932, CJI97_002668, B9J08_000263, CJI97_001480
